# ZNF76 (zinc finger protein 76)

Organism: Homo sapiens
Source: TransmiR v3, ChIP-seq

Level 1: binding at a predicted promoter (81):
hsa-mir-6859-2, hsa-mir-4706, hsa-mir-4712, hsa-mir-4750, hsa-mir-548e, hsa-mir-2467, hsa-mir-27a, hsa-mir-652, hsa-let-7c, hsa-mir-4520-2, hsa-mir-3613, hsa-mir-5087, hsa-mir-4748, hsa-mir-3648-2, hsa-mir-1469, hsa-mir-591, hsa-mir-16-1, hsa-mir-3692, hsa-mir-5089, hsa-mir-125b-2, hsa-mir-15a, hsa-mir-5706, hsa-mir-3652, hsa-mir-4519, hsa-mir-12136,
hsa-mir-1976, hsa-mir-6796, hsa-mir-4428, hsa-mir-99a, hsa-mir-8089, hsa-mir-4458, hsa-mir-671, hsa-mir-6756, hsa-mir-1183, hsa-mir-6793, hsa-mir-661, hsa-mir-26b, hsa-mir-3978, hsa-mir-636, hsa-mir-3139, hsa-mir-1302-3, hsa-mir-4440, hsa-mir-6515, hsa-mir-1285-1, hsa-mir-4804, hsa-mir-5188, hsa-mir-632, hsa-mir-3680-2, hsa-mir-1292, hsa-mir-10398,
hsa-mir-548f-3, hsa-mir-8075, hsa-mir-3919, hsa-mir-658, hsa-mir-24-2, hsa-mir-6073, hsa-mir-638, hsa-mir-12126, hsa-mir-564, hsa-mir-3202-1, hsa-mir-6810, hsa-mir-10396a, hsa-mir-146b, hsa-mir-626, hsa-mir-1180, hsa-mir-1271, hsa-mir-4503, hsa-mir-4738, hsa-mir-10395, hsa-mir-6077, hsa-mir-1302-10, hsa-mir-8072, hsa-mir-1537, hsa-mir-7705, hsa-mir-4999,
hsa-mir-23a, hsa-mir-128-1, hsa-mir-6743, hsa-mir-1291, hsa-mir-4441, hsa-mir-4477a

Level 2: binding at a promoter supported by high-throughput data (157):
hsa-mir-4743, hsa-mir-16-2, hsa-mir-6501, hsa-mir-922, hsa-mir-4749, hsa-mir-548bb, hsa-mir-942, hsa-mir-7110, hsa-mir-7106, hsa-mir-3064, hsa-mir-6804, hsa-mir-579, hsa-mir-6852, hsa-mir-6890, hsa-mir-659, hsa-mir-6800, hsa-mir-6894, hsa-mir-6825, hsa-mir-5009, hsa-mir-1303, hsa-mir-4435-2, hsa-mir-4434, hsa-mir-6862-1, hsa-mir-1306, hsa-mir-3654,
hsa-mir-4326, hsa-mir-4753, hsa-mir-624, hsa-mir-3618, hsa-mir-3165, hsa-mir-586, hsa-mir-551b, hsa-mir-1255b-2, hsa-mir-6776, hsa-mir-5584, hsa-mir-3656, hsa-mir-1226, hsa-mir-4467, hsa-mir-4672, hsa-mir-6508, hsa-mir-3607, hsa-mir-4485, hsa-mir-4744, hsa-mir-544b, hsa-mir-3662, hsa-mir-484, hsa-mir-5587, hsa-mir-6888, hsa-mir-4663, hsa-mir-937,
hsa-mir-6802, hsa-mir-1909, hsa-mir-6506, hsa-mir-95, hsa-mir-4448, hsa-mir-641, hsa-mir-6719, hsa-mir-4771-2, hsa-mir-6861, hsa-mir-6803, hsa-mir-3940, hsa-mir-3941, hsa-mir-6873, hsa-mir-6884, hsa-mir-3177, hsa-mir-4782, hsa-mir-2277, hsa-mir-6791, hsa-mir-4745, hsa-mir-6816, hsa-mir-5094, hsa-mir-32, hsa-mir-4677, hsa-mir-593, hsa-mir-548al,
hsa-mir-548aw, hsa-mir-4511, hsa-mir-6812, hsa-mir-6857, hsa-mir-6885, hsa-mir-762, hsa-mir-6853, hsa-mir-5090, hsa-mir-611, hsa-mir-6859-3, hsa-mir-943, hsa-mir-647, hsa-mir-6862-2, hsa-mir-4435-1, hsa-mir-6854, hsa-mir-4727, hsa-mir-548o-2, hsa-mir-4438, hsa-mir-15b, hsa-mir-6741, hsa-mir-6133, hsa-mir-644a, hsa-let-7g, hsa-mir-5187, hsa-mir-4517,
hsa-mir-6850, hsa-mir-7976, hsa-mir-22, hsa-mir-361, hsa-mir-6877, hsa-mir-580, hsa-mir-6844, hsa-mir-3160-1, hsa-mir-6846, hsa-mir-1322, hsa-mir-6806, hsa-mir-103a-1, hsa-mir-6505, hsa-mir-4781, hsa-mir-6834, hsa-mir-6785, hsa-mir-1307, hsa-mir-1288, hsa-mir-6769a, hsa-mir-548d-1, hsa-mir-6755, hsa-mir-6848, hsa-mir-5091, hsa-mir-6758, hsa-mir-6766,
hsa-mir-6895, hsa-mir-5047, hsa-mir-6790, hsa-mir-4721, hsa-mir-4723, hsa-mir-6735, hsa-mir-6889, hsa-mir-1236, hsa-mir-555, hsa-mir-4523, hsa-mir-933, hsa-mir-761, hsa-mir-664b, hsa-mir-3655, hsa-mir-3115, hsa-mir-4742, hsa-mir-1539, hsa-mir-4765, hsa-mir-3677, hsa-mir-3176, hsa-mir-6866, hsa-mir-940, hsa-mir-4786, hsa-mir-1914, hsa-mir-6797,
hsa-mir-1908, hsa-mir-3917, hsa-mir-6125, hsa-mir-3157, hsa-mir-4730, hsa-mir-628, hsa-mir-6512
